Gene list: sulfur compound transport
Species: Homo sapiens
Database: Harmonizome dataset GO Biological Process Annotations 2023
Description: The directed movement of compounds that contain sulfur, out of or within a cell, or between cells, by means of some agent such as a transporter or pore. (Gene Ontology, GO_0072348)
Link: http://amigo.geneontology.org/amigo/term/GO_0072348
Set type: biological process
Association: gene-biological process associations from curated gene annotations
Measurement: association by literature curation

Genes (22):
ABCG2 RACGAP1 SLC13A1 SLC13A4 SLC19A2 SLC19A3 SLC22A1 SLC25A10 SLC25A11 SLC25A26 SLC26A1 SLC26A11 SLC26A2 SLC26A4 SLC26A6 SLC26A7 SLC26A8 SLC27A1 SLC35B2 SLC35B3 SLC35F3 SLC5A6
